Organism: Homo sapiens
Source: Enrichr library Jensen TISSUES
Set type: genes or proteins expressed in a tissue or cell type
Resource: http://tissues.jensenlab.org/

Genes (22):
ALB, CES3, DELE1, ESX1, FAM220A, FGF10, FGF8, H3BSR4, HOXA13, HOXD13, LBX2, MSLNL, MT-CO1, NOTCH1, PITPNM1, RNFT1, RWDD1, SESTD1, SHH, SLC25A46, UBE2F, URB1

Set: Tubercle
